Organism: Homo sapiens
Source: ChEA3 tissue library, pancreas
Content: genes co-expressed with the factor in samples of this tissue

Co-expressed genes (300):
NEIL1, DENND6B, PHYKPL, CCDC191, ANKRD36C, MZF1, LCAT, EXD3, PNPLA7, RP11-514P8.6, CCDC57, MTMR9LP, TBC1D17, WASH7P, EGFL8, CCDC146, AC092933.4, ANKS3, RNPC3, DMPK, MIB2, PLA2G4B, WASH6P, FAM193B, FAM156B,
IRF3, ANKRD36B, TTLL3, OFD1, AKAP9, SPDYE10, CPT1B, FHIP2B, IDUA, TCIRG1, NRDE2, RPSAP36, SLC25A29, ANKDD1A, NKTR, GSDMB, RPL7L1P12, CCDC88B, WASH2P, PLEKHM1P1, CYP3A5, MAN2C1, HOOK2, PNKP, TMC4,
CHKB, RAB4B, SYNE2, HEXD, RP11-616K22.1, CROCC, PLEKHA4, ECHDC2, NFATC4, XAF1, DTX1, GCC2, GGA1, BOD1L1, PALM3, VPS9D1, TCF25, PCSK7, ADCY4, ANKRD36, PHB1P19, NOTCH4, UBA7, RDH13, LUC7L3,
NOXA1, DNASE1, RGS12, MRI1, NBPF14, WASH3P, SPACA6, NBPF19, DOCK6, TRPM4, CAPN3, GOLGB1, CYP2C9, MAPK8IP3, SPPL2B, SYTL1, GSDMD, SPSB3, YJU2B, SNRNP70, ANKRD13D, RP11-155N3.4, ATG16L2, TNFRSF14, TMEM198B,
KMT5C, TMEM259, TUBGCP6, PPP1R12C, CDK10, BAZ2B, MPHOSPH8, ARRDC1, CDK18, CROCCP3, VPS28, PLA2G6, ENTPD1, CICP14, MYO15B, DCAF5, POLR2J3, MYL5, INTS11, SLC27A1, HSH2D, AGER, PLEKHN1, APBB3, SLC8B1,
SAP25, ZNF276, LIME1, MTATP6P1, MICALL2, RTEL1-TNFRSF6B, MROH7, RP11-274B21.3, PRRT2, ERICH1, CRACR2B, CENPT, RABL6, ARFGAP1, ADAMTSL3, ANKRD11, CABP4, PROSER3, ZNF785, MAMDC4, GGT5, SGSM3, ITGAX, MKNK1, ABCA7,
SHFL, PLXDC1, CLASRP, KIFC2, ENGASE, EPS8L1, BCL3, HDAC10, LZTS2, SH2B1, GOLGA8B, CHKB-CPT1B, NPDC1, RABL2B, D2HGDH, IFT172, WDR13, INO80B, RABEP2, CC2D1A, RHOT2, EXOC3L4, SLC11A1, DGKA, AGAP6,
SCAPER, GRAMD1A, RRN3P3, PAPLN, SPINK9, PGGHG, ATRX, TNFRSF25, CNKSR1, SIN3B, STAT6, FLT4, ACBD4, CEP290, GLI4, RECQL5, PICK1, TRIM22, PACS2, MROH1, OSBPL7, LMBR1L, AP1G2, CCDC159, RABL2A,
SZT2, ZMIZ2, SCAND2P, ATG4B, IKBKB, TNS2, RP3-449O17.1, HSF4, MINDY2, NPIPB5, SH3GLB2, KANK3, ACIN1, NPIPB3, RP11-807C20.2, SH3GL1P3, CDK5RAP3, STAG3L2, CTD-2583A14.11, NBEAL2, FAAH, ZSWIM4, TMEM175, CFAP410, PGM5P2,
TAFAZZIN, ZSCAN30, ZBTB48, AKAP13, RBM41, EML3, ZNF827, DUOX1, MAB21L3, ARHGEF1, MAP3K6, ZNF444, SCARF1, PILRB, ACAP3, BTBD19, CHRD, PDLIM7, STAG3L3, TSC2, MROH7-TTC4, ZBTB7A, CHD3, SYMPK, RHPN1,
ELMOD3, LLGL2, DYNC2I1, SPDYE16, GOLGA6L5P, BDP1, ZNF692, IL17RC, RP11-83A24.1, CDK11A, ELF3, SEMA3B, DMWD, RALGDS, ARRDC2, UBALD1, COL16A1, TBC1D8B, AGAP5, ADAMTS10, PERM1, UPK3BL1, CCDC142, AC009961.5, MT-ND5,
CCDC200, BICDL2, AKAP8L, PRKD2, AP000347.2, THBS3, PHKG2, PLXNB1, MT-ND6, CALCOCO1, TOP6BL, AGAP9, RHBDF2, TRMT1, PLXNA3, RP11-231C14.4, CAPS, GOLGA4, RP11-430K21.2, YPEL3, SFSWAP, SLC49A3, SHROOM1, RASSF7, SCNN1D

Transcription factor: TSHZ2 (teashirt zinc finger homeobox 2)
